GO term: ATPase complex
Species: Danio rerio
Database: Gene Ontology annotations
Description: A protein complex which is capable of ATPase activity.
Identifier: GO:1904949
Parent terms: is a catalytic complex
Child terms with annotated genes: proton-transporting V-type ATPase complex (22); SWI/SNF superfamily-type complex (53)
Aspect: cellular component
Evidence codes: IBA biological aspect of ancestor

Genes annotated directly (1):
- ubxn2a (UBX domain protein 2A): part of, IBA

Further genes annotated to more specific terms (75):
bicra srcap cecr2 atp6ap1lb nfrkb dpf3 pbrm1 atp6v0b actl6a atp6ap1b phf10 smarcd3b bcl11ab smarcd2 vps72a gatad2b atp6v1c1a smarce1 ep400 rsf1b.1 smarcd3a bptf smarcb1a ino80 arid2
baz2a tfpt rnasekb si:ch73-173p19.2 tcirg1a chd4a bcl11ba smarcc2 ruvbl1 actr8 atp6v1c2 hdac1 gatad2ab bcl11bb rsf1a atp6v1e1a baz1b rbbp7 chd4b atp6v0a2a mbd1a chd3 smarca5 ruvbl2 atp6v1c1b
ino80c atp6v1h arid1b atp6v1g1 rbbp4 atp6v0a1a pbrm1l bicral smarcc1a mta2 mta1 atp6v1ab vma22 atp6v0a1b rnaseka cfdp1 smarca1 anp32e atp6ap1a atp6v0ca vps72b atp6v0d1 atp6v0e1 arid1aa arid1ab
